Gene set: ERG
Species: Homo sapiens
Database: Harmonizome dataset Pathway Commons Protein-Protein Interactions
Description: v-ets avian erythroblastosis virus E26 oncogene homolog. This gene encodes a member of the erythroblast transformation-specific (ETS) family of transcriptions factors. All members of this family are key regulators of embryonic development, cell proliferation, differentiation, angiogenesis, inflammation, and apoptosis. The protein encoded by this gene is mainly expressed in the nucleus. It contains an ETS DNA-binding domain and a PNT (pointed) domain which is implicated in the self-association of chimeric oncoproteins. This protein is required for platelet adhesion to the subendothelium, inducing vascular cell remodeling. It also regulates hematopoesis, and the differentiation and maturation of megakaryocytic cells. This gene is involved in chromosomal translocations, resulting in different fusion gene products, such as TMPSSR2-ERG and NDRG1-ERG in prostate cancer, EWS-ERG in Ewing's sarcoma and FUS-ERG in acute myeloid leukemia. More than two dozens of transcript variants generated from combinatorial usage of three alternative promoters and multiple alternative splicing events have been reported, but the full-length nature of many of these variants has not been determined. [provided by RefSeq, Apr 2014] (NCBI Entrez Gene Database, 2078)
Link: http://www.ncbi.nlm.nih.gov/gene/2078
Set type: interacting protein
Association: protein-protein associations from low-throughput or high-throughput protein-protein interaction data
Measurement: association by data aggregation

Genes (100):
- LMO2 (LIM domain only 2)
- DDX3X (DEAD-box helicase 3 X-linked)
- HNRNPUL2 (heterogeneous nuclear ribonucleoprotein U like 2)
- TOP2B (DNA topoisomerase II beta)
- FLI1 (Fli-1 proto-oncogene, ETS transcription factor)
- NUMA1 (nuclear mitotic apparatus protein 1)
- HDAC2 (histone deacetylase 2)
- TPM1 (tropomyosin 1)
- SYN1 (synapsin I)
- TUBB (tubulin beta class I)
- MAPK15 (mitogen-activated protein kinase 15)
- HSPA8 (heat shock protein family A (Hsp70) member 8)
- XRN2 (5'-3' exoribonuclease 2)
- HNRNPUL1 (heterogeneous nuclear ribonucleoprotein U like 1)
- EIF2S1 (eukaryotic translation initiation factor 2 subunit alpha)
- EEF1A2 (eukaryotic translation elongation factor 1 alpha 2)
- DKC1 (dyskerin pseudouridine synthase 1)
- SF3B1 (splicing factor 3b subunit 1)
- ASH2L (ASH2 like, histone lysine methyltransferase complex subunit)
- CLTC (clathrin heavy chain)
- HNRNPA1 (heterogeneous nuclear ribonucleoprotein A1)
- SPI1 (Spi-1 proto-oncogene)
- CDC5L (cell division cycle 5 like)
- PARP1 (poly(ADP-ribose) polymerase 1)
- RCC2 (regulator of chromosome condensation 2)
- SETDB1 (SET domain bifurcated histone lysine methyltransferase 1)
- FBL (fibrillarin rRNA 2'-O-methyltransferase)
- FOXA1 (forkhead box A1)
- NOLC1 (nucleolar and coiled-body phosphoprotein 1)
- CAD (carbamoyl-phosphate synthetase 2, aspartate transcarbamylase, and dihydroorotase)
- DDX5 (DEAD-box helicase 5)
- FOS (Fos proto-oncogene, AP-1 transcription factor subunit)
- KDM6A (lysine demethylase 6A)
- RPS18 (ribosomal protein S18)
- MAPK8 (mitogen-activated protein kinase 8)
- NME1 (NME/NM23 nucleoside diphosphate kinase 1)
- ATP5F1A (ATP synthase F1 subunit alpha)
- NUCLEOLIN (nucleolin multifunctional protein)
- NEDD4 (NEDD4 E3 ubiquitin protein ligase)
- HNRNPD (heterogeneous nuclear ribonucleoprotein D)
- HSPA4 (heat shock protein family A (Hsp70) member 4)
- NONO (non-POU domain containing octamer binding)
- ELAVL1 (ELAV like RNA binding protein 1)
- HNRNPH3 (heterogeneous nuclear ribonucleoprotein H3)
- TOP1 (DNA topoisomerase I)
- PCBP1 (poly(rC) binding protein 1)
- JUN (Jun proto-oncogene, AP-1 transcription factor subunit)
- XRCC4 (X-ray repair cross complementing 4)
- LANCL1 (LanC like glutathione S-transferase 1)
- HNRNPH1 (heterogeneous nuclear ribonucleoprotein H1)
- AR (androgen receptor)
- MAPK7 (mitogen-activated protein kinase 7)
- HNRNPAB (heterogeneous nuclear ribonucleoprotein A/B)
- UBC (ubiquitin C)
- SF3B2 (splicing factor 3b subunit 2)
- PRPF8 (pre-mRNA processing factor 8)
- ACTB (actin beta)
- ETS2 (ETS proto-oncogene 2, transcription factor)
- KMT2A (lysine methyltransferase 2A)
- XRCC5 (X-ray repair cross complementing 5)
- POLR2A (RNA polymerase II subunit A)
- XRCC6 (X-ray repair cross complementing 6)
- DDX23 (DEAD-box helicase 23)
- SNRNP200 (small nuclear ribonucleoprotein U5 subunit 200)
- KMT2D (lysine methyltransferase 2D)
- DNAJA1 (DnaJ heat shock protein family (Hsp40) member A1)
- RPL7A (ribosomal protein L7a)
- SFPQ (splicing factor proline and glutamine rich)
- MAPK3 (mitogen-activated protein kinase 3)
- PRPF40A (pre-mRNA processing factor 40A)
- HNRNPA2B1 (heterogeneous nuclear ribonucleoprotein A2/B1)
- HDAC1 (histone deacetylase 1)
- MAPK6 (mitogen-activated protein kinase 6)
- USP9X (ubiquitin specific peptidase 9 X-linked)
- ILF2 (interleukin enhancer binding factor 2)
- SF3B3 (splicing factor 3b subunit 3)
- DDX21 (DExD-box helicase 21)
- TRIM21 (tripartite motif containing 21)
- NPM1 (nucleophosmin 1)
- HSPD1 (heat shock protein family D (Hsp60) member 1)
- PUF60 (poly(U) binding splicing factor 60)
- RPLP0 (ribosomal protein lateral stalk subunit P0)
- MAPK1 (mitogen-activated protein kinase 1)
- ILF3 (interleukin enhancer binding factor 3)
- DNAJA4 (DnaJ heat shock protein family (Hsp40) member A4)
- HNRNPM (heterogeneous nuclear ribonucleoprotein M)
- ASXL1 (ASXL transcriptional regulator 1)
- HNRNPF (heterogeneous nuclear ribonucleoprotein F)
- HNRNPC (heterogeneous nuclear ribonucleoprotein C)
- HNRNPU (heterogeneous nuclear ribonucleoprotein U)
- ADAR (adenosine deaminase RNA specific)
- HNRNPDL (heterogeneous nuclear ribonucleoprotein D like)
- EZH2 (enhancer of zeste 2 polycomb repressive complex 2 subunit)
- LRRK2 (leucine rich repeat kinase 2)
- DNAJA2 (DnaJ heat shock protein family (Hsp40) member A2)
- PRKDC (protein kinase, DNA-activated, catalytic subunit)
- APP (amyloid beta precursor protein)
- SPTAN1 (spectrin alpha, non-erythrocytic 1)
- ETV1 (ETS variant transcription factor 1)
- MATR3 (matrin 3)
